Compound: PENTABROMOPHENOL
Species: Homo sapiens
Database: DGIdb

Targets (13):
- BAZ2B (bromodomain adjacent to zinc finger domain 2B): DTC
- ESR1 (estrogen receptor 1): DTC
- FASN (fatty acid synthase): DTC
- FEN1 (flap structure-specific endonuclease 1): DTC
- HPGD (15-hydroxyprostaglandin dehydrogenase): DTC
- HSD17B10 (hydroxysteroid 17-beta dehydrogenase 10): DTC
- IDH1 (isocitrate dehydrogenase (NADP(+)) 1): DTC
- KAT2A (lysine acetyltransferase 2A): DTC
- NR1H4 (nuclear receptor subfamily 1 group H member 4): DTC
- NR3C1 (nuclear receptor subfamily 3 group C member 1): DTC
- PLK1 (polo like kinase 1): DTC
- RAPGEF3 (Rap guanine nucleotide exchange factor 3): DTC
- RAPGEF4 (Rap guanine nucleotide exchange factor 4): DTC
